# Processing of SMDT1

Organism: Homo sapiens
Source: miEAA, miRPathDB Reactome mature

microRNAs (3):
- hsa-miR-200a-3p
- hsa-miR-363-5p
- hsa-miR-6745
